Organism: Xenopus tropicalis
Source: Gene Ontology annotations
Aspect: biological process
Evidence codes: IBA biological aspect of ancestor

Genes annotated directly: involved in, IBA (12):
clmn, dctn1, dnhd1, lmna, lmnb1, lmnb2, lmnb3, syne2, syne3, tacc1, tacc2, tacc3

Further genes annotated to more specific terms (1):
cep120

GO term: nuclear migration
The directed movement of the nucleus to a specific location within a cell.
Identifier: GO:0007097
Synonyms: establishment of position of nucleus; nuclear movement; nuclear positioning; nucleus migration; nucleus positioning; positioning of nucleus
Parent terms: is a intracellular transport; is a nucleus localization; is a establishment of organelle localization
Child terms with annotated genes: interkinetic nuclear migration (1)
